Organism: Homo sapiens
Source: Probes & Drugs

Targets (22):
- AR (androgen receptor): agonist; biochemical pActivity 8.57; cellular pActivity 8.38; drug target
- CACNA1C (calcium voltage-gated channel subunit alpha1 C): cellular pActivity 7.44
- CYP19A1 (cytochrome P450 family 19 subfamily A member 1): biochemical pActivity 6.22
- CYP3A4 (cytochrome P450 family 3 subfamily A member 4): biochemical pActivity 7.33
- CYP51A1 (cytochrome P450 family 51 subfamily A member 1): cellular pActivity 4.3
- ESR1 (estrogen receptor 1): inhibitor
- GPBAR1 (G protein-coupled bile acid receptor 1): cellular pActivity 4.74
- HSD17B10 (hydroxysteroid 17-beta dehydrogenase 10): biochemical pActivity 4.5
- KCNH6 (potassium voltage-gated channel subfamily H member 6): biochemical pActivity 5.11
- LMNA (lamin A/C): biochemical pActivity 5.25
- NR1I3 (nuclear receptor subfamily 1 group I member 3): biochemical pActivity 4.52
- NR3C1 (nuclear receptor subfamily 3 group C member 1): biochemical pActivity 6.61; cellular pActivity 5.66
- PGR (progesterone receptor): biochemical pActivity 7.04
- SERPINA6 (serpin family A member 6): biochemical pActivity 6.72
- SHBG (sex hormone binding globulin): biochemical pActivity 8.52
- SIGMAR1 (sigma receptor chaperone 1): biochemical pActivity 5.92
- SLCO1A1: cellular pActivity 5.27
- SNCA (synuclein alpha): biochemical pActivity 4.01
- SRD5A1 (steroid 5 alpha-reductase 1): biochemical pActivity 5.72
- SRD5A2 (steroid 5 alpha-reductase 2): biochemical pActivity 5.72
- TSHR (thyroid stimulating hormone receptor): biochemical pActivity 7.5
- UGT1A1 (UDP glucuronosyltransferase family 1 member A1): biochemical pActivity 4.37

Compound: testosterone
